sitosterolemia 2
Danio rerio, Alliance of Genome Resources disease annotations

A sitosterolemia that has material basis in homozygous or compound heterozygous mutation in the ABCG5 gene on chromosome 2p21.

Identifier: DOID:0060983
Synonyms: ABCG5-related condition; STSL2
Parent terms: is a sitosterolemia
Evidence codes: IEA electronic annotation

Associated genes (1):
- abcg5 (ATP binding cassette subfamily G member 5): implicated via orthology, IEA based on ABCG5 (Hsa)
